NONHSAG005685
Homo sapiens, miEAA, NPInter mature

microRNAs (51):
hsa-miR-526b-3p hsa-miR-342-3p hsa-miR-199b-5p hsa-miR-296-3p hsa-miR-93-3p hsa-miR-130b-3p hsa-miR-495-3p hsa-miR-4735-5p hsa-miR-23c hsa-miR-520c-3p hsa-miR-320d hsa-miR-145-3p hsa-miR-200c-3p hsa-miR-494-3p hsa-miR-346 hsa-miR-106a-3p hsa-miR-214-5p hsa-miR-205-5p hsa-miR-320b hsa-miR-5688 hsa-miR-429 hsa-miR-374b-3p hsa-miR-18b-5p hsa-miR-520d-5p hsa-miR-520f-3p
hsa-miR-29b-2-5p hsa-miR-520b-3p hsa-miR-381-3p hsa-miR-200b-5p hsa-miR-20b-3p hsa-miR-130a-3p hsa-miR-106b-3p hsa-miR-374a-3p hsa-miR-519d-3p hsa-miR-375-3p hsa-miR-520a-5p hsa-miR-532-3p hsa-miR-132-3p hsa-miR-590-3p hsa-miR-582-3p hsa-miR-486-3p hsa-miR-300 hsa-miR-4429 hsa-miR-23a-3p hsa-miR-212-5p hsa-miR-5195-3p hsa-miR-144-3p hsa-miR-493-5p hsa-miR-18a-3p hsa-miR-320c
hsa-miR-23b-3p
